Relations of Homo sapiens FOXRED2 in MSigDB transcription factor motif sets, through Pathway Commons

FOXRED2 has its expression controlled by ARNT; MYC.